# TAB1

Organism: Homo sapiens
Source: Harmonizome dataset Pathway Commons Protein-Protein Interactions
Set type: interacting protein
Association: protein-protein associations from low-throughput or high-throughput protein-protein interaction data
Measurement: association by data aggregation

TGF-beta activated kinase 1/MAP3K7 binding protein 1. The protein encoded by this gene was identified as a regulator of the MAP kinase kinase kinase MAP3K7/TAK1, which is known to mediate various intracellular signaling pathways, such as those induced by TGF beta, interleukin 1, and WNT-1. This protein interacts and thus activates TAK1 kinase. It has been shown that the C-terminal portion of this protein is sufficient for binding and activation of TAK1, while a portion of the N-terminus acts as a dominant-negative inhibitor of TGF beta, suggesting that this protein may function as a mediator between TGF beta receptors and TAK1. This protein can also interact with and activate the mitogen-activated protein kinase 14 (MAPK14/p38alpha), and thus represents an alternative activation pathway, in addition to the MAPKK pathways, which contributes to the biological responses of MAPK14 to various stimuli. Alternatively spliced transcript variants encoding distinct isoforms have been reported. [provided by RefSeq, Jul 2008] (NCBI Entrez Gene Database, 10454)

Genes (595):
LRP11, ARHGEF11, TSG101, CORO1A, PPP2R1A, PICALM, GEMIN4, YWHAB, SLC25A13, ARHGAP20, CTPS1, ELMO2, SF3B1, CSK, PABPC4, DCD, CLIC1, TOMM34, CSNK2A1, GAB1, DGKE, RPS27, GFOD1, P4HB, HNRNPF,
TUBB3, WTAP, COXFA4, CBL, ARHGAP12, SSB, PSPC1, TRAF2, NISCH, FGD6, H2AX, CTTN, YBX3, LRRC59, IPO9, TUBB2B, TGFBR2, PHACTR3, BAG2, ARHGAP17, RPS19, XRCC5, RPS7, MAPK1, RABEP1,
YBX1, YWHAE, HSPA8, EEF2, DIAPH1, UBA1, CHORDC1, TMEM33, PIK3R2, SNRPB, ZC3HAV1, DNM2, HNRNPH1, NUDCD3, LIN28B, CKB, DICER1, SLC25A1, DBN1, MYOCD, GIT1, DKC1, TARBP2, ARHGEF6, TGFBR1,
MON1A, WDR1, DNM3, NAA10, RPS20, BOLA2, CPAP, WDR82, PDE4D, SRRM2, GAB2, RPLP2, FLNA, HSPA1L, ACTB, PTBP1, PRR14L, POLR3D, DNAJA1, RPL30, CPNE1, MCM3, PABPN1, HNRNPD, TRIM28,
IRS4, SUGT1, AP2A1, IGF2BP1, ILF2, PABPC3, WEE1, CCSER2, RPL4, LAP3, NCKAP1, UNC45A, HNRNPA1, AGO2, RBBP6, RPL10, ACTBL2, CCT3, UBA52, ERH, TUBB2A, RPL21, VAV3, PIK3CA, KHDRBS1,
HSPD1, NOP10, SERPINA4, ERRFI1, CACYBP, USP7, ATP1A3, ACAP3, CNTROB, TRIP6, ANXA2, SPTAN1, TRAF1, PKM, ZRANB2, TANK, AP3D1, GAREM1, H1-1, MTG2, PFKFB3, DCAF7, BCR, NKTR, TAB3,
VCP, RPAP3, XRCC6, DDX3X, RALGAPA1, ERC1, NLK, RPS3A, MAP3K14, RPL7, HSP90AA1, INPPL1, CARD11, BMP2, CDK13, CS, PRKAR1A, BMPR1A, ARHGAP21, DDOST, HUNK, MAP3K7, WDR44, RPL35A, ARRB1,
CCDC117, ARAP1, CDK5RAP3, SOS2, SPIN3, ALYREF, TRIM21, RPN2, SNRPD1, PTPN12, XIAP, MAP1B, AFDN, SFPQ, HNRNPK, SPIN1, BMPR1B, CAMK2D, RNF31, PPIA, RPL26, TNF, ATAD3B, RPL35, LBR,
MAPKAPK5, DOCK5, MYH10, YWHAZ, LSM3, RALGAPB, SMAD6, RPL38, HSPA6, OFD1, STK4, RIPK2, EPB41L3, RPL36, CD2AP, DNAJB6, CHUK, URI1, SSR4, G3BP2, TUBA1A, TFIP11, LYAR, RPL22, ARHGEF12,
RPS4X, NOLC1, AGER, ZMYND11, STAMBP, FAU, CSNK1A1, CUL5, OTUB1, PHKA2, SF3B3, SNRNP35, H2AC21, FBL, AP2B1, HACD3, POLR1B, CLTA, NUCLEOLIN, STRN, HNRNPH2, HSPA4L, TUBA4A, BST2, EIF4B,
SLMAP, POLR2E, STAU1, GAREM2, LIMA1, HSP90AB1, NOP56, USP9X, FGFR1OP2, FADD, HDAC6, CDK4, ARPC5L, PPP2CB, PTCD3, HNRNPM, RPA1, NXPH3, SNX18, DAAM1, DNM1, FKBP4, WIPF3, DNAJB1, IKBKB,
MYO1C, RPS8, RPL19, EPRS1, PIK3R1, RPL6, MAP2K3, WIPF1, GRB2, MAP2K4, CAPN1, MLF2, HGS, PTPMT1, LCMT1, WNT1, UBE2N, SLC25A5, APOB, EPS15L1, NUDC, C9orf78, MAPK8IP1, PIK3C2A, CAPZA2,
PSMD3, CCDC180, ACTC1, HNRNPU, TSSC4, UBB, SF3B2, PABPC1, SH3PXD2B, HDAC2, DHCR7, UBC, IKBKG, PLCG1, SH2D5, DHX30, RGMB, AP3B2, PSTPIP2, SKIC8, OTUD4, TAB2, THRAP3, BMP4, DNAJC7,
SNRNP200, TTC9C, NPM1, SPINDOC, TUBB4B, TRAF3, POLR1F, ARRB2, ODR4, GRK5, TUBB4A, PSMC6, DDX21, CDK3, MORF4L1, SLC25A6, RGMA, PPP1CA, ASAP2, NR2C2, TMOD3, MYLK2, PRMT5, IRAK1, C1QBP,
SACK1B, OXA1L, RPL15, CLNS1A, BIRC2, CBLB, DHX15, SERBP1, OGT, RANGAP1, TRPC4AP, FKBP5, CALD1, RPL23, MYH9, TGFB1, H2BC17, EIF4A1, BIRC3, PTPRJ, RPS13, PPM1A, IPO8, MYL6, MAPK13,
TEC, MOB4, WDR77, WDR26, SRP14, SCRIB, KPNB1, CSRP1, RPL12, RPL11, PTPN11, RPS17, DDX1, DOCK4, H1-2, RPLP0, IPO4, NSUN2, EEF1A2, USP15, HNRNPC, MOB1A, MAGED1, YWHAQ, MDM2,
SUN2, PPM1B, STAT1, EFTUD2, MAP3K1, PPP1R12A, PHC2, CFL1, WIPF2, DBT, SIKE1, EIF4EBP1, SLAIN2, GAPDH, PTGES3, TNRC6B, EIF2AK4, MAP4K3, MICAL1, SHC1, RPL3, PPP1CC, TTC4, DYNC1H1, SEC31B,
LEO1, PIK3AP1, SIRPA, EGFR, SRPK2, SDHA, SNRPD2, H1-10, STRN4, RADIL, SACK1H, HSPA5, MYCBP, NHSL3, DDX5, RPL18, NAP1L1, IL1R1, PDCD6IP, ARR3, KCNAB1, HSPA1B, CCT6A, MAPK10, RPL28,
AGO3, MAP4K5, CDC37, YBX2, TRAF6, FARS2, DHX9, CAPZA1, PIK3CB, LGSN, FN1, PHB2, PAK5, COPRS, MORF4L2, STK38, HNRNPA0, ASRGL1, CENPF, CDK7, HSPA9, TMPO, BSN, STRIP1, POTEKP,
NONO, IRS1, TUBB, USP19, SPTBN1, TUBA3C, STRAP, RPL7A, EMD, CNOT6, MAPK14, RBM10, CTNNA1, POLR1A, STUB1, CLTB, PRPF8, CEP170B, BMPR2, RBMXL2, S100A9, SYNJ1, KIFC2, HSPA4, RUVBL1,
TUBA8, POLDIP2, KHSRP, SH3PXD2A, CEP192, XPO7, EEF1A1, VIM, WASL, RBX1, PPP5C, PIK3R3, AHSA1, RPLP1, RPL14, SYNCRIP, SAG, IRS2, HNRNPR, RBCK1, MAPK8, MAPK9, MAP2K7, ILF3, PPP1R7,
VRK2, RABGEF1, STXBP2, WDR6, FRS2, POLR1C, NOTCH1, AP2A2, KRT8, UBR4, YWHAH, MAPK12, PRMT1, DDX28, QPCTL, RPL31, BCLAF1, GSN, STRN3, HTATSF1, SLC25A3, MAPK11, GCN1, RUVBL2, RAB11FIP5,
SLC7A9, ACTG2, MAP2K6, FLII, YWHAG, PRP4K, CTNND1, URB1, WDCP, VPS35, SDC3, LRRC4, OTOP2, SMAD7, RPS3, CSN2, TCOF1, KIRREL1, HJV, TRPV4, UBE2V1, PIK3C2B, SOS1, RPS6, TGFB3,
USP10, CASP6, CSNK1A1L, UBR5, EIF3L, SEPSECS, ASAP1, DGKZ, CEP97, PRPF31, SCYL2, HIPK2, FASN, FRYL, TUBA1C, TIRAP, CDK11A, TTYH2, CALM1, PTPN18

Link: http://www.ncbi.nlm.nih.gov/gene/10454
